# negative regulation of sperm capacitation

Organism: Rattus norvegicus
Source: Gene Ontology annotations
Aspect: biological process
Evidence codes: ISO sequence orthology

Any process that stops, prevents or reduces the frequency, rate or extent of sperm capacitation.

Genes annotated directly (1):
- Paep (progestagen associated endometrial protein): involved in, ISO

Identifier: GO:1902491
Synonyms: down regulation of sperm capacitation; down-regulation of sperm capacitation; downregulation of sperm capacitation
Parent terms: is a negative regulation of multicellular organismal process; is a regulation of sperm capacitation; is a negative regulation of cell maturation; is a negative regulation of reproductive process
Regulates: negatively regulates sperm capacitation
